# positive regulation of cartilage development

Organism: Homo sapiens
Source: Harmonizome dataset GO Biological Process Annotations 2023
Set type: biological process
Association: gene-biological process associations from curated gene annotations
Measurement: association by literature curation

Any process that increases the rate, frequency, or extent of cartilage development, the process whose specific outcome is the progression of the cartilage over time, from its formation to the mature structure. Cartilage is a connective tissue dominated by extracellular matrix containing collagen type II and large amounts of proteoglycan, particularly chondroitin sulfate. (Gene Ontology, GO_0061036)

Genes (18):
- ACVRL1 (activin A receptor like type 1)
- BMP1 (bone morphogenetic protein 1)
- BMP2 (bone morphogenetic protein 2)
- BMP4 (bone morphogenetic protein 4)
- BMPR1B (bone morphogenetic protein receptor type 1B)
- BMPR2 (bone morphogenetic protein receptor type 2)
- GDF5 (growth differentiation factor 5)
- GDF6 (growth differentiation factor 6)
- HOXA11 (homeobox A11)
- LOXL2 (lysyl oxidase like 2)
- MDK (midkine)
- PKDCC (protein kinase domain containing, cytoplasmic)
- SCX (scleraxis bHLH transcription factor)
- SOX5 (SRY-box transcription factor 5)
- SOX6 (SRY-box transcription factor 6)
- SOX9 (SRY-box transcription factor 9)
- TAPT1 (transmembrane anterior posterior transformation 1)
- ZBTB16 (zinc finger and BTB domain containing 16)

Link: http://amigo.geneontology.org/amigo/term/GO_0061036
